Phenotype: resistance to chemicals: decreased (sodium selenide) (part 1 of 2)
Species: Saccharomyces cerevisiae S288C
Database: Saccharomyces Genome Database phenotype annotations
Parent terms: is a resistance to chemicals: decreased

Genes whose perturbation gives this phenotype (262):
- SLX8: null, systematic mutation set, log2 of fitness score in the presence of selenide is -0.25 or lower PMID:22586468
- RAD24: null, systematic mutation set, log2 of fitness score in the presence of selenide is -0.25 or lower PMID:22586468
- THR4: null, systematic mutation set, log2 of fitness score in the presence of selenide is -0.25 or lower PMID:22586468
- QCR2: null, systematic mutation set, log2 of fitness score in the presence of selenide is -0.25 or lower PMID:22586468
- YCR087W: null, systematic mutation set, log2 of fitness score in the presence of selenide is -0.25 or lower PMID:22586468
- YBR284W: null, systematic mutation set, log2 of fitness score in the presence of selenide is -0.25 or lower PMID:22586468
- MET18: null, systematic mutation set, log2 of fitness score in the presence of selenide is -0.25 or lower PMID:22586468
- PEP8 (retromer subunit PEP8): null, systematic mutation set, log2 of fitness score in the presence of selenide is -0.25 or lower PMID:22586468
- TSA1: null, systematic mutation set, log2 of fitness score in the presence of selenide is -0.25 or lower PMID:22586468
- MUS81: null, systematic mutation set, log2 of fitness score in the presence of selenide is -0.25 or lower PMID:22586468
- YAF9: null, systematic mutation set, log2 of fitness score in the presence of selenide is -0.25 or lower PMID:22586468
- IRC21: null, systematic mutation set, log2 of fitness score in the presence of selenide is -0.25 or lower PMID:22586468
- GIS3: null, systematic mutation set, log2 of fitness score in the presence of selenide is -0.25 or lower PMID:22586468
- EAF7: null, systematic mutation set, log2 of fitness score in the presence of selenide is -0.25 or lower PMID:22586468
- RPL19B: null, systematic mutation set, log2 of fitness score in the presence of selenide is -0.25 or lower PMID:22586468
- GLR1: null, systematic mutation set, log2 of fitness score in the presence of selenide is -0.25 or lower PMID:22586468
- RPS21B: null, systematic mutation set, log2 of fitness score in the presence of selenide is -0.25 or lower PMID:22586468
- DUG2: null, systematic mutation set, log2 of fitness score in the presence of selenide is -0.25 or lower PMID:22586468
- BRE5: null, systematic mutation set, log2 of fitness score in the presence of selenide is -0.25 or lower PMID:22586468
- RRT2: null, systematic mutation set, log2 of fitness score in the presence of selenide is -0.25 or lower PMID:22586468
- DOT5: null, systematic mutation set, log2 of fitness score in the presence of selenide is -0.25 or lower PMID:22586468
- CKB1: null, systematic mutation set, log2 of fitness score in the presence of selenide is -0.25 or lower PMID:22586468
- GET2: null, systematic mutation set, log2 of fitness score in the presence of selenide is -0.25 or lower PMID:22586468
- TEL1: null, systematic mutation set, log2 of fitness score in the presence of selenide is -0.25 or lower PMID:22586468
- MAC1: null, systematic mutation set, log2 of fitness score in the presence of selenide is -0.25 or lower PMID:22586468
- PPS1: null, systematic mutation set, log2 of fitness score in the presence of selenide is -0.25 or lower PMID:22586468
- DPB3 (DNA polymerase epsilon noncatalytic subunit): null, systematic mutation set, log2 of fitness score in the presence of selenide is -0.25 or lower PMID:22586468
- CBP3: null, systematic mutation set, log2 of fitness score in the presence of selenide is -0.25 or lower PMID:22586468
- PPZ1: null, systematic mutation set, log2 of fitness score in the presence of selenide is -0.25 or lower PMID:22586468
- YCR085W: null, systematic mutation set, log2 of fitness score in the presence of selenide is -0.25 or lower PMID:22586468
- MET31: null, systematic mutation set, log2 of fitness score in the presence of selenide is -0.25 or lower PMID:22586468
- VPS71: null, systematic mutation set, log2 of fitness score in the presence of selenide is -0.25 or lower PMID:22586468
- GRX2: null, systematic mutation set, log2 of fitness score in the presence of selenide is -0.25 or lower PMID:22586468
- VPH1: null, systematic mutation set, log2 of fitness score in the presence of selenide is -0.25 or lower PMID:22586468
- BUB2: null, systematic mutation set, log2 of fitness score in the presence of selenide is -0.25 or lower PMID:22586468
- FIG4: null, systematic mutation set, log2 of fitness score in the presence of selenide is -0.25 or lower PMID:22586468
- PMP1: null, systematic mutation set, log2 of fitness score in the presence of selenide is -0.25 or lower PMID:22586468
- TOM1: null, systematic mutation set, log2 of fitness score in the presence of selenide is -0.25 or lower PMID:22586468
- SSU1: null, systematic mutation set, log2 of fitness score in the presence of selenide is -0.25 or lower PMID:22586468
- RAD5: null, systematic mutation set, log2 of fitness score in the presence of selenide is -0.25 or lower PMID:22586468
- SGS1 (ATP-dependent DNA helicase SGS1): null, systematic mutation set, log2 of fitness score in the presence of selenide is -0.25 or lower PMID:22586468
- KAR3: null, systematic mutation set, log2 of fitness score in the presence of selenide is -0.25 or lower PMID:22586468
- REV7: null, systematic mutation set, log2 of fitness score in the presence of selenide is -0.25 or lower PMID:22586468
- ECM14: null, systematic mutation set, log2 of fitness score in the presence of selenide is -0.25 or lower PMID:22586468
- TMA20: null, systematic mutation set, log2 of fitness score in the presence of selenide is -0.25 or lower PMID:22586468
- SMI1: null, systematic mutation set, log2 of fitness score in the presence of selenide is -0.25 or lower PMID:22586468
- MMS1: null, systematic mutation set, log2 of fitness score in the presence of selenide is -0.25 or lower PMID:22586468
- VPS72: null, systematic mutation set, log2 of fitness score in the presence of selenide is -0.25 or lower PMID:22586468
- RRT12: null, systematic mutation set, log2 of fitness score in the presence of selenide is -0.25 or lower PMID:22586468
- ZRC1: null, systematic mutation set, log2 of fitness score in the presence of selenide is -0.25 or lower PMID:22586468
- SRS2 (DNA helicase SRS2): null, systematic mutation set, log2 of fitness score in the presence of selenide is -0.25 or lower PMID:22586468
- CLB2: null, systematic mutation set, log2 of fitness score in the presence of selenide is -0.25 or lower PMID:22586468
- HIR2: null, systematic mutation set, log2 of fitness score in the presence of selenide is -0.25 or lower PMID:22586468
- SYH1: null, systematic mutation set, log2 of fitness score in the presence of selenide is -0.25 or lower PMID:22586468
- HOM6: null, systematic mutation set, log2 of fitness score in the presence of selenide is -0.25 or lower PMID:22586468
- QCR7: null, systematic mutation set, log2 of fitness score in the presence of selenide is -0.25 or lower PMID:22586468
- CIK1: null, systematic mutation set, log2 of fitness score in the presence of selenide is -0.25 or lower PMID:22586468
- VAC14: null, systematic mutation set, log2 of fitness score in the presence of selenide is -0.25 or lower PMID:22586468
- YDR537C: null, systematic mutation set, log2 of fitness score in the presence of selenide is -0.25 or lower PMID:22586468
- SRO9: null, systematic mutation set, log2 of fitness score in the presence of selenide is -0.25 or lower PMID:22586468
- RRP8: null, systematic mutation set, log2 of fitness score in the presence of selenide is -0.25 or lower PMID:22586468
- FYV10 (glucose-induced degradation complex subunit FYV10): null, systematic mutation set, log2 of fitness score in the presence of selenide is -0.25 or lower PMID:22586468
- MUD2: null, systematic mutation set, log2 of fitness score in the presence of selenide is -0.25 or lower PMID:22586468
- MID1: null, systematic mutation set, log2 of fitness score in the presence of selenide is -0.25 or lower PMID:22586468
- PHO4 (phosphate-sensing transcription factor PHO4): null, systematic mutation set, log2 of fitness score in the presence of selenide is -0.25 or lower PMID:22586468
- RTT109: null, systematic mutation set, log2 of fitness score in the presence of selenide is -0.25 or lower PMID:22586468
- TOF1: null, systematic mutation set, log2 of fitness score in the presence of selenide is -0.25 or lower PMID:22586468
- SWP82 (Swp82p): null, systematic mutation set, log2 of fitness score in the presence of selenide is -0.25 or lower PMID:22586468
- MMS4: null, systematic mutation set, log2 of fitness score in the presence of selenide is -0.25 or lower PMID:22586468
- VPS30: null, systematic mutation set, log2 of fitness score in the presence of selenide is -0.25 or lower PMID:22586468
- SSK1: null, systematic mutation set, log2 of fitness score in the presence of selenide is -0.25 or lower PMID:22586468
- YCL001W-A: null, systematic mutation set, log2 of fitness score in the presence of selenide is -0.25 or lower PMID:22586468
- CYS3: null, systematic mutation set, log2 of fitness score in the presence of selenide is -0.25 or lower PMID:22586468
- PEP4: null, systematic mutation set, log2 of fitness score in the presence of selenide is -0.25 or lower PMID:22586468
- RPS9B: null, systematic mutation set, log2 of fitness score in the presence of selenide is -0.25 or lower PMID:22586468
- RPL34A: null, systematic mutation set, log2 of fitness score in the presence of selenide is -0.25 or lower PMID:22586468
- CDC50: null, systematic mutation set, log2 of fitness score in the presence of selenide is -0.25 or lower PMID:22586468
- PAM17: null, systematic mutation set, log2 of fitness score in the presence of selenide is -0.25 or lower PMID:22586468
- CYB5: null, systematic mutation set, log2 of fitness score in the presence of selenide is -0.25 or lower PMID:22586468
- ATC1 (Atc1p): null, systematic mutation set, log2 of fitness score in the presence of selenide is -0.25 or lower PMID:22586468
- VAC7: null, systematic mutation set, log2 of fitness score in the presence of selenide is -0.25 or lower PMID:22586468
- COR1: null, systematic mutation set, log2 of fitness score in the presence of selenide is -0.25 or lower PMID:22586468
- VIP1: null, systematic mutation set, log2 of fitness score in the presence of selenide is -0.25 or lower PMID:22586468
- HSP12: null, systematic mutation set, log2 of fitness score in the presence of selenide is -0.25 or lower PMID:22586468
- CYT1: null, systematic mutation set, log2 of fitness score in the presence of selenide is -0.25 or lower PMID:22586468
- RPS24A: null, systematic mutation set, log2 of fitness score in the presence of selenide is -0.25 or lower PMID:22586468
- SSD1: null, systematic mutation set, log2 of fitness score in the presence of selenide is -0.25 or lower PMID:22586468
- RAD1: null, systematic mutation set, log2 of fitness score in the presence of selenide is -0.25 or lower PMID:22586468
- PPH3: null, systematic mutation set, log2 of fitness score in the presence of selenide is -0.25 or lower PMID:22586468
- CTF18: null, systematic mutation set, log2 of fitness score in the presence of selenide is -0.25 or lower PMID:22586468
- PSY3: null, systematic mutation set, log2 of fitness score in the presence of selenide is -0.25 or lower PMID:22586468
- RCY1: null, systematic mutation set, log2 of fitness score in the presence of selenide is -0.25 or lower PMID:22586468
- PEX19: null, systematic mutation set, log2 of fitness score in the presence of selenide is -0.25 or lower PMID:22586468
- YML096W: null, systematic mutation set, log2 of fitness score in the presence of selenide is -0.25 or lower PMID:22586468
- APQ12: null, systematic mutation set, log2 of fitness score in the presence of selenide is -0.25 or lower PMID:22586468
- DIA4: null, systematic mutation set, log2 of fitness score in the presence of selenide is -0.25 or lower PMID:22586468
- BRR1: null, systematic mutation set, log2 of fitness score in the presence of selenide is -0.25 or lower PMID:22586468
- SWC3: null, systematic mutation set, log2 of fitness score in the presence of selenide is -0.25 or lower PMID:22586468
- TCM62 (Tcm62p): null, systematic mutation set, log2 of fitness score in the presence of selenide is -0.25 or lower PMID:22586468
- PHO8: null, systematic mutation set, log2 of fitness score in the presence of selenide is -0.25 or lower PMID:22586468
- YMR209C: null, systematic mutation set, log2 of fitness score in the presence of selenide is -0.25 or lower PMID:22586468
- YCR025C: null, systematic mutation set, log2 of fitness score in the presence of selenide is -0.25 or lower PMID:22586468
- RTF1: null, systematic mutation set, log2 of fitness score in the presence of selenide is -0.25 or lower PMID:22586468
- COQ3: null, systematic mutation set, log2 of fitness score in the presence of selenide is -0.25 or lower PMID:22586468
- ASF1: null, systematic mutation set, log2 of fitness score in the presence of selenide is -0.25 or lower PMID:22586468
- PEX1: null, systematic mutation set, log2 of fitness score in the presence of selenide is -0.25 or lower PMID:22586468
- PTC4 (type 2C protein phosphatase PTC4): null, systematic mutation set, log2 of fitness score in the presence of selenide is -0.25 or lower PMID:22586468
- HXK2: null, systematic mutation set, log2 of fitness score in the presence of selenide is -0.25 or lower PMID:22586468
- UBP8 (ubiquitin-specific protease UBP8): null, systematic mutation set, log2 of fitness score in the presence of selenide is -0.25 or lower PMID:22586468
- DUN1: null, systematic mutation set, log2 of fitness score in the presence of selenide is -0.25 or lower PMID:22586468
- VPS5: null, systematic mutation set, log2 of fitness score in the presence of selenide is -0.25 or lower PMID:22586468
- SDH8: null, systematic mutation set, log2 of fitness score in the presence of selenide is -0.25 or lower PMID:22586468
- RTT107: null, systematic mutation set, log2 of fitness score in the presence of selenide is -0.25 or lower PMID:22586468
- DCC1: null, systematic mutation set, log2 of fitness score in the presence of selenide is -0.25 or lower PMID:22586468
- RTG1: null, systematic mutation set, log2 of fitness score in the presence of selenide is -0.25 or lower PMID:22586468
- SWC5: null, systematic mutation set, log2 of fitness score in the presence of selenide is -0.25 or lower PMID:22586468
- RPS6B: null, systematic mutation set, log2 of fitness score in the presence of selenide is -0.25 or lower PMID:22586468
- EPS1 (protein disulfide isomerase EPS1): null, systematic mutation set, log2 of fitness score in the presence of selenide is -0.25 or lower PMID:22586468
- AVT5: null, systematic mutation set, log2 of fitness score in the presence of selenide is -0.25 or lower PMID:22586468
- YFR035C (uncharacterized protein): null, systematic mutation set, log2 of fitness score in the presence of selenide is -0.25 or lower PMID:22586468
- SUM1: null, systematic mutation set, log2 of fitness score in the presence of selenide is -0.25 or lower PMID:22586468
- ATG18: null, systematic mutation set, log2 of fitness score in the presence of selenide is -0.25 or lower PMID:22586468
- IPK1: null, systematic mutation set, log2 of fitness score in the presence of selenide is -0.25 or lower PMID:22586468
- VPS75 (Vps75p): null, systematic mutation set, log2 of fitness score in the presence of selenide is -0.25 or lower PMID:22586468
- RAD54: null, systematic mutation set, log2 of fitness score in the presence of selenide is -0.25 or lower PMID:22586468
- PEP1: null, systematic mutation set, log2 of fitness score in the presence of selenide is -0.25 or lower PMID:22586468
- DDC1: null, systematic mutation set, log2 of fitness score in the presence of selenide is -0.25 or lower PMID:22586468
- GRX3: null, systematic mutation set, log2 of fitness score in the presence of selenide is -0.25 or lower PMID:22586468
- CBT1: null, systematic mutation set, log2 of fitness score in the presence of selenide is -0.25 or lower PMID:22586468
- RDL2: null, systematic mutation set, log2 of fitness score in the presence of selenide is -0.25 or lower PMID:22586468
- RPS19A: null, systematic mutation set, log2 of fitness score in the presence of selenide is -0.25 or lower PMID:22586468
